Transcription factor: WRKY33 (WRKY DNA-binding protein 33) (part 3 of 3)
Species: Arabidopsis thaliana
Database: UniBind robust binding sites
Method: ChIP-seq peaks with a well-placed motif match, within 1000 bases of a transcription start site

Genes with a site, most supported first, continued:
SPX3, PVA12, ATG8E, AT2G45220, AT2G09630, AT2G09635, DHDPS2, AUR3, CYP76C2, AT2G45720, AT2G45730, PEX11D, AT2G45750, AT2G45780, PMM, AT2G45850, BAM7, ROPGEF4, UBC6, BPS2, LCBK2, AT2G46150, AT2G46160, AT2G46170, AT2G46290,
AT2G46300, AT2G09715, SDH8, CNGC12, AT2G46493, AT2G09725, DAG2, RS31a, AT2G09750, AT2G09755, KCS13, ZAT, CCA1, NGA1, POL, AT2G46930, AT2G09765, PTI1-4, AT2G47200, AT2G47370, AT2G47380, AT2G09895, AT2G09915, AT2G47550, DEG2,
AT3G01130, AT3G01142, PTB1, AT3G01230, AT3G00980, AT3G00985, AT3G01311, AT3G01313, AT3G01316, SNL1, AT3G01327, AT3G01328, AT3G00995, AT3G01516, GLCAK, RGLG1, AT3G01740, AK3, AT3G02030, SRG3, KUP3, AT3G02070, AT3G02100, TMAC2, SP1L3,
RGP1, AT3G02242, AT3G02315, AT3G02320, AT3G02510, AT3G02530, AT3G02880, AT3G03170, AT3G03430, AT3G03440, AT3G03776, MS2, AT3G03790, AT3G03826, AT3G03828, APRL5, ECT1, APY1, SIP1A, AGL57, GAPC1, AT3G04130, AT3G01445, AT3G04220, AT3G04350,
AT3G04550, WDL1, WRKY39, PR4, AT3G04960, AT3G05110, ERCC1, AT3G01645, AT3G05460, AT3G05500, AT3G05550, RECQI1, LON3, AT3G05835, ATSK12, AT3G01805, AT3G05975, AT3G05980, AT3G06070, AT3G06085, AT3G01815, AT3G06130, AT3G06330, NHX4, AT3G06450,
AT3G06455, MYB108, REP, AT3G06545, AT3G01865, AT3G66654, AT3G06750, AT3G06780, MORF3, IBR3, AT3G06870, AT3G07320, AT3G01965, AT3G07350, AIR12, AT3G02025, AT3G07600, IBM1, AT3G07870, AT3G07890, AT3G07900, AT3G08610, AT3G08620, PK1, AT3G09020,
AT3G09060, MYB1, AT3G02195, AT3G09340, Fes1A, MT2A, AT3G09510, EXO70H3, PAH1, AT3G09570, AT3G09580, AT3G09585, AT3G09590, AT3G09595, RVE8, AT3G09960, AT3G10320, NAC053, ASD1, MIR158a, AT3G10750, AT3G10760, SAG20, RLP34, TBL32,
ENGase85B, LBD21, AT3G11300, AT3G11402, AT3G11395, PRA1.A3, PP2CA, ATFP8, AT3G11740, AT3G11770, AT3G11773, AT3G11780, AT3G11800, AT3G11880, AT3G12020, AT3G12040, RGTB2, emb2738, AT3G12100, ACT11, AT3G12130, DRT100, ZIP1, AT3G12760, MYB10,
AT3G12900, HAC5, ABCC3, AT3G13226, AT3G13228, AT3G13403, AT3G13430, AT3G02695, AT3G13432, AT3G13435, AT3G13437, AT3G13440, OVA5, AT3G13500, AT3G13600, ABCE1, AT3G13650, AT3G13660, PRA8, MIR823, AT3G02745, AT3G02775, ATBFRUCT1, AT3G13820, AT3G13898,
AT3G13990, AT3G14060, ASIL2, AT3G14185, ATPMEPCRC, MIR169f, AT3G14390, CYP72A8, CYP72A14, AT3G14840, TBL41, AT3G14870, HEME1, TCP4, AT3G15260, AT3G15357, AT3G15480, AT3G15534, IAA19, AT3G15548, AT3G15550, AT3G15570, AT3G15578, AT3G15710, AT3G15720,
PLDALPHA1, AT3G15760, AT3G15770, WSIP2, NAI2, AT3G15980, PDX1.2, AT3G16060, PDIL1-6, AT3G16117, AT3G16120, AT3G16180, MIR5023, AT3G16210, AT3G16220, DELTA-TIP, AT3G03275, PnsB3, AT3G16270, AT3G16280, AT3G16350, JR1, AT3G16560, AT3G16565, AT3G16700,
COBL8, AAE7, AT3G16990, UBC32, AT3G17090, AT3G17120, AT3G17140, AT3G17150, scpl33, PMEI2, AT3G17225, mtLPD2, ECT6, AT3G17400, AT3G17410, GPK1, CIPK1, HYH, AT3G17800, PYD1, AT3G17850, WOX1, AT3G18060, AT3G03645, AT3G03655,
AT3G18250, AT3G18280, AT3G18560, AT3G18790, AT3G19120, AT3G19250, AT3G19360, AT3G19370, AT3G19500, PRP40B, IKU2, AT3G03905, NTMC2T5.2, PRP40C, ATM1, FYPP3, PYRB, AT3G20340, AT3G20350, CPK9, GRP5, AT3G20510, OCT4, HTA13, AT3G20820,
CYP705A33, AT3G04045, DOF2, LBO1, DXPS1, AT3G04135, DMP1, AT3G21530, UGT84A2, AT3G21690, APO4, UGT71B1, AT3G21781, FHY3, AT3G22180, POP2, AT3G04265, AT3G22350, LOX5, WNK2, ATECP31, AT3G22510, HMT3, AT3G22750, AT3G04305,
AT3G04315, CLL1, AT3G04335, AT3G04345, AGG2, AT3G22970, IAA2, IAA7, XRCC4, RLP37, ETR2, AT3G23170, AT3G23190, ESE1, ERF1, XBAT35, LSH4, AT3G23300, EDA6, AT3G04495, AT3G23530, AT3G23550, AT3G23570, RNR2A, IPT7,
AT3G23690, AT3G23750, RALFL24, SAHH2, AT3G04595, GAE6, TOPII, AT3G23910, BAM1, AT3G24040, AT3G04645, RSY3, AT3G24570, AT3G24575, AT3G24580, AT3G24840, RLP40, AT3G25130, IDL1, CHUP1, EDF3, MAP1B, AOC3, AT3G25840, AT3G25850,
HMT-1, AT3G25960, AT3G25990, AT3G26080, AT3G04975, AT3G04985, CYP71B20, CYP71B21, CYP71B24, CYP71B4, CYP71B26, CYP71B34, PIRL2, AT3G26590, ARO4, AT3G26670, SNM1, CCB1, ICE1, AFB2, U2.18p, AT3G26820, PES2, ARP2, AT3G27090,
AT3G27110, AT3G27210, AT3G05225, AT3G27355, SDH2-1, AT3G27390, AT3G05235, AT3G27400, AT3G27415, AT3G27416, AT3G27420, AT3G27630, AT3G27640, AT3G27770, AT3G05305, MDAR4, AT3G27930, LBD26, CSLC04, AT3G28223, AT3G28230, AT3G28480, AT3G28570, AT3G28690, AT3G28695,
AT3G28700, ABCB19, RLP43, AT3G29000, AT3G29075, AT3G29240, AT3G05995, AT3G06045, AT3G30390, ERD5, AT3G06375, AT3G42180, TES, AT3G43240, AT3G43250, AT3G06565, AT3G06615, AT3G06745, J3, AT3G44326, AT3G06775, CEF, AT3G44700, PSK3, AT3G44820,
AT3G44850, AT3G44980, AT3G45040, AT3G45050, AT3G06975, LAS1, AT3G07045, LOX2, AT3G07075, AT3G45440, TET3, AT3G45660, AT3G46080, AT3G46190, AT3G07415, MEE39, UXS5, TRFL1, AT3G07505, MIR5651, RDUF1, AT3G46845, AT3G46850, AT3G46875, AT3G46880,
AT3G47000, AT3G47110, HSD2, G3Pp1, AT3G47480, AT3G47490, AT3G47560, AT3G47570, PYE, AT3G07795, AT3G47670, ABCA7, HA4, GTR1, CNGC16, AT3G48020, AT3G07865, RR5, LCR48, AT3G07915, AT3G48440, AT3G07985, CYP94B3, AT3G48600, NPC6,
AT3G48640, AT3G48860, AT3G49000, iqd21, SR34a, LSU3, LSU1, ATG13, BCAT3, AT3G08080, AT3G49810, WIH3, TRB3, ARLA1C, LBD38, AT3G50150, AT3G08100, AT3G50180, AT3G50190, KICP-02, CEJ1, AT3G50270, AT3G50280, AT3G50350, HR1,
AT3G08120, AT3G50690, BEH1, AT3G50790, AT3G50800, AT3G50810, AT3G08165, AT3G50825, LPPepsilon1, AT3G51130, MUR1, AT3G51340, AT3G51350, AT3G08190, AT3G51370, AT3G08200, AT3G51400, AT3G51450, AT3G51530, AT3G51540, FER, AT3G51730, ATG2, EM1, AT3G51890,
HSFA7A, CAM9, AT3G51940, AT3G08215, BZIP24, ASAT1, AT3G08230, AT3G52105, AT3G52330, SPP2, OEP7, AT3G52700, AT3G08280, MIR5633, AT3G52730, AT3G52800, AT3G52920, AT3G08310, AT3G53270, CYP71B5, CYP71B30P, AT3G08360, AT3G53600, AT3G53670, RBL4,
TRFL4, AT3G54100, PUMP1, PTR1, WRI1, AP3, AT3G54400, AT3G54520, AMP1, AT3G54740, AT3G08420, AT3G54780, BME3, ABCG19, AT3G55140, AGF2, AT3G55672, AT3G55700, MYB109, EPC1, AT3G56060, AT3G56320, AT3G56330, RR17, AT3G08665,
AT3G56460, AT3G56470, AT3G56500, BZIP49, AT3G56730, AT3G08745, AT3G08755, AT3G08825, AT3G57100, AT3G57120, BG3, BGL2, AT3G08915, VLN3, AT3G57450, AT3G57460, AT3G57640, U2.2, AT3G57730, AT3G57740, AT3G57760, U2.3, AT3G58250, PP2A-4, AT3G58510,
AT3G58830, PAO3, AT3G09185, PIL6, AT3G59080, Cand3, TXR1, AT3G59290, AT3G59340, AT3G59350, AT3G59660, AT3G59670, MIR827, DIN2, ATL4, AT3G60286, AT3G60290, AT3G60320, AT3G60340, AT3G60415, AT3G60480, AT3G60490, CER7, AT3G60540, AT3G60580,
VAP27-1, HAM2, AT3G60660, MAP65-4, AT3G60850, AT3G60860, AGL13, GAUT1, AT3G61160, LCR54, AT3G61200, RRP41, AT3G09695, AT3G61700, AT3G61750, AT3G61755, MIR166b, AT3G61898, AT3G62080, AT3G62110, AT3G62280, AT3G62285, ARFA1E, AT3G62400, CP12-2,
AT3G09775, AT3G62528, AT3G62530, AT3G62580, AT3G09835, AT3G62615, AT3G62650, AT3G62710, XT1, AT3G62780, AT3G09875, AT3G62990, AT3G63003, AT3G63006, IPT3, ATMRK1, EDA34, AT4G00305, EDA8, AT4G03555, AT4G03575, RLK4, CYP86A2, AT4G00580, AT4G03665,
AT4G03725, AT4G00810, iqd17, ECA2, AT4G00905, AT4G01110, GBF2, AT4G01130, AT4G01180, AT4G01400, AT4G01410, AT4G01610, RGXT1, AT4G01780, AT4G01870, AT4G01890, U2.9, AT4G01895, AT4G01910, AT4G01915, AT4G02110, GATL6, SEC15B, SAG21, MIR2936,
AT4G02420, AT4G02530, U5.7, AT4G04195, BZO2H1, AT4G03030, RBP-DR1, MIR447c, AT4G03440, AT4G03443, MIR447b, AT4G03460, AT4G03480, AT4G03495, AT4G03565, AT4G03600, AT4G03610, CRK36, CRK38, CPK31, CPK27, CPK22, CPK21, AT4G04790, MSRB3,
ALN, AT4G05070, AT4G05071, MYB74, FUR1, AT4G05555, AT4G05590, RAP2.9, AT4G08170, AT4G08210, AT4G08250, AT4G08330, SAPX, AT4G08555, APRL6, GRF1, AT4G09120, AT4G09420, AT4G09520, AT4G09560, AT4G09890, HSD5, CYTC-2, AT4G10050, SCRL20,
AT4G10720, SCRL21, OPT7, AT4G10790, AT4G10800, UGE5, AT4G11170, AT4G05890, AT4G11630, AT-HSFB2B, AT4G11790, PLDGAMMA3, AT4G12010, WRKY19, AT4G12060, AT4G12090, AT4G12220, AT4G12230, AT4G05980, AT4G12270, CYP706A6, AT4G12410, TPPF, AT4G12490, AT4G12495,
AT4G12735, AT4G12790, scpl20, RALFL30, AT4G13100, AT4G13110, CLE44, LRX3, NIG, AT4G13370, MEE56, HAK5, AT4G13495, AT4G06090, AT4G13500, AMT1;1, AT4G13615, AT4G13790, AT4G13820, J20, EDA36, DMT2, PAKRP1, AT4G14342, AT4G14345,
AT4G14350, XBAT34, AT4G14490, AT4G14500, IAA14, CAM8, AT4G14746, TCX2, AT4G14820, HSP1, AT4G14930, AT4G14970, AT4G15000, AT4G15070, AT4G06300, AT4G06305, BBX9, AT4G06310, AT4G06315, AT4G06320, CYP702A3, CYP705A4, IAGLU, AT4G15975, AT4G16100,
AT4G16105, RR2, AT4G16162, AT4G16195, AT4G16260, CBL6, AT4G16355, AT4G16360, OPT3, AT4G16500, AT4G16510, AT4G16530, AT4G16670, AT4G06415, AT4G16680, AT4G16745, ACX1, HB-2, AT4G16850, AT4G17070, CT-BMY, AT4G17098, AT4G17100, TIP2;2, KAN3,
AT4G17720, SYP23, MYC4, AGD8, AT4G17940, AT4G17975, NAC071, IP5PII, WRKY28, AT4G18340, AT4G18540, NRAMP5, AT4G06850, AT4G18823, OFP5, NIP1;2, AT4G18920, AT4G18950, AT4G19110, AT4G19160, AT4G19220, AT4G19370, AT4G19390, MIR168a, AT4G19410,
AT4G19460, AT4G19510, AT4G19520, AK-HSDH II, AT4G19880, AAH, AT4G20100, VSR7, GSO1, AT4G20830, AT4G20860, GA2OX8, AT4G21215, CRK27, AT4G21240, CRK29, AT4G07015, AT4G21500, AT4G21705, TOM1, MSRB8, MSRB2, AT4G21865, AT4G21926, AT4G21930,
CPK15, AT4G21950, AT4G22030, KT2/3, LCR85, ISU1, IM, MRB1, AT4G22290, AT4G07070, AT4G07075, MIR8176, AT4G22320, ORP2A, AT4G07090, AT4G22580, AT4G22640, MYB85, CYP706A2, ACR7, AT4G22820, AT4G22960, TRM11, AT4G23030, CRK6,
CRK7, CRK12, CRK20, MIR845a, AT4G23515, AT4G07165, AT4G23620, BTI1, AT4G23635, CDPK6, CHX17, AT4G23720, CRF2, 3xHMG-box2, AT4G23880, AT4G23882, AT4G07190, NdhS, AT4G23895, UGE2, CSLG2, AT4G07205, AT4G07210, AT4G07220, AT4G07225,
AT4G24050, AT4G24100, AT4G07245, YSL1, AT4G24300, AT4G24310, AT4G07275, FC2, RBP31, AT4G24780, AT4G24840, AT4G24920, AT4G24930, SAE1A, HVA22D, AT4G24970, AT4G24974, AT4G24975, AT4G07335, AT4G25090, FSD1, QWRF7, HSP23.6-MITO, AT4G25225, RIN2,
CBF1, AT4G07405, AT4G25510, SLK3, LAF1, DTX35, BETA-OHASE 1, QC, XTR6, PIRL8, RPS2, NAP1;1, AT4G26120, ACS7, AT4G07645, CSN6B, AT4G26470, AT4G26480, AT4G26483, D6PKL1, WRKY20, PPX1, AT4G26730, AT4G26940, AT4G27020,
FADA, AT4G27120, WES1, AT4G27300, AT4G07865, AT4G27510, AT4G27640, AT4G27654, AT4G27657, AT4G27660, AT4G27720, AT4G07895, OPT6, AT4G27840, AT4G27845, AT4G27850, SDG16, AT4G07925, AT4G07955, CRF4, UBC9, MYB41, AT4G08015, AT4G28180, ULT1,
AT4G28260, AT4G28400, AT4G28405, AT4G28420, AT4G28450, AT4G28460, AT4G28550, RIC7, AT4G28811, ckl4, AT4G28940, AT4G28990, AIM1, AT4G29050, emb2726, OZF2, AT4G29200, GGT4, AT4G29735, MTO2, AT4G30020, LCR61, LCR59, AT4G30090, AT4G30260,
AT4G30320, CNGC17, AT4G08285, TET9, GAE1, AT4G30490, AT4G30500, ATG18B, AT4G30640, AT4G08305, AT4G08315, AT4G30660, AT4G30670, AT4G30910, WRKY32, AT4G30940, AT4G08415, AT4G30993, AT4G31000, AT4G31130, AT4G31460, AT4G31470, AT4G31480, RPS6, AT4G08615,
AT4G08625, AT4G32060, LUG, AT4G32640, KAT3, AME3, AT4G32765, VTE1, ZIP9, AT4G33040, EDA39, AT4G33080, AT4G33170, AT4G33180, AT4G08785, ADR1-L1, AT4G33310, AT4G33565, BCA5, AT4G33620, AT4G33735, AT4G33740, AT4G33770, AT4G33830, AT4G33840,
AT4G33905, AT4G33985, MBR2, LEJ1, UGT73B3, AT4G34150, AT4G34270, AT4G34280, RRTF1, AT4G34420, AT4G09015, ASE2, AT4G34750, AT4G09045, AT4G09055, A/N-InvB, AT4G34920, AT4G34960, AT4G34975, bZIP19, AT4G35080, LHT7, BSK1, WOX13, AT4G09175,
CST, AT4G35720, AT4G35750, AT4G35850, ARO3, J11, SAUR9, AT4G36140, AT4G36150, AT4G09265, AT4G36230, BGAL3, AT4G36430, AT4G36500, AT4G36610, AT4G36945, CEN2, AT4G37020, AT4G37225, AT4G37230, AT4G37250, AT4G37280, AT4G37290, AT4G37520, AT4G37530,
AT4G37560, AT4G09535, AT4G37660, AT4G37700, AT4G09635, PCK1, AT4G37880, AT4G09675, AT4G37920, AT4G38065, AT4G38100, ROPGEF1, AT4G38480, AT4G38552, AT4G38560, MYB4, AT4G38690, AT4G09755, AT4G38810, AT4G38932, AT4G38940, AT4G38980, AT4G39050, AT4G39060, RD19,
AT4G39195, AT4G39280, AT4G39320, AT4G39360, AT4G09865, AT4G39580, AT4G39630, PnsL4, AT4G39720, PLAT1, AT4G39780, AT4G39820, AT4G39830, AT4G39925, AT4G39930, AKN2, DHS1, AT4G40065, AT4G40070, AT4G40080, AT5G00740, PTR5, AT5G01225, mSFC1, AT5G00770,
AT5G00775, CAX4, LECRKA4.3, AT5G01570, AT5G01610, AT5G01700, AT5G00785, AT5G01710, AT5G01732, AT5G01760, AT5G00805, AT5G02090, UNE18, AT5G02170, AT5G02230, MT2B, AT5G02385, AT5G02435, AT5G02440, AT5G00850, Hsp70-2, AT5G02550, AT5G02670, AT5G02680, AT5G02940,
AT5G02950, AT5G00900, AT5G03030, P58IPK, AT5G00905, CPUORF47, DPB, RAB8C, MIR822, ATMDAR2, AT5G03668, FBA4, AT5G03700, HD2C, AT5G03795, TFL1, AT5G04045, AT5G04047, AT5G04160, AT5G04170, AT5G04460, VTE5, PDK1, AT5G04520, MTM2,
SIR, AT5G04780, AT5G04860, ALA1, NAS1, AT5G04980, TOC34, AT5G05010, AT5G05250, AT5G05300, AT5G05310, PRX52, LAC12, ENGase85A, ASA1, AT5G06270, AT5G01255, NHL3, AT5G06660, AT5G06750, AT5G06930, AT5G06970, AT5G06980, AT5G01285, CIPK2,
ATS3, AT5G01375, AT5G07230, IQD24, AT5G01385, ML4, RBOHA, AT5G07400, GRP14, AT5G07620, AT5G07800, AT5G07820, AT5G07940, PK3, AT5G08315, AT5G08320, AT5G08450, AT5G08460, AT5G08520, AT5G08560, AT5G08565, AT5G08630, FLS1, AT5G01605, ATAF2,
KUP7, TOC64-V, DIC3, AT5G09480, AT5G09570, BXL3, ATXR5, AT5G09800, ACT7, AT5G09876, AT5G09890, TGA4, AT5G01665, AT5G10110, AT5G10120, MIPS3, SULTR2;1, AT5G10190, AT5G10525, AT5G10770, AT5G10890, MIR156d, AT5G10965, AT5G10980, KNAT4,
AT5G11090, AT5G11140, AT5G01855, SHN2, AT5G11220, AT5G11225, AT5G11240, CYC3B, AT5G11310, AT5G11360, AT5G11370, CID5, PPD5, EMF1, NADP-ME2, AT5G11720, AT5G11730, NDL2, LRP1, AT5G12850, EML3, AT5G13030, G6PD2, GILP, AT5G13200,
AT5G13210, AT5G02055, AT5G13225, AT5G13230, AT5G02075, SULTR4;1, AT5G13590, AT5G13600, ZIFL1, ELC-Like, AT5G13880, AT5G13890, AT5G13900, LEP, AT5G13920, TT4, AT5G14110, AT5G14120, MPL1, AT5G02175, AT5G14370, AT5G14430, NAC085, AT5G14495, AT5G14720,
CA2, HB-3, TDP1, AT5G15175, AT5G15180, AT5G15640, RGP2, AT5G15740, AT5G15745, AT5G02465, MIR865, AT5G15843, COL1, AT5G15853, AT5G15940, AT5G15980, AT5G02495, AT5G16030, AT5G16110, AT5G16170, CSLA11, AT5G16210, AT5G16230, AT5G16700, DOT2,
AT5G16800, AT5G02595, SYP21, BPA1, TERT, AT5G16860, AT5G16870, AT5G16880, SDG40, GAD, AT5G17380, AT5G17390, AT5G17460, AT5G17650, AT5G17680, CBR, DAR4, AT5G17910, AT5G17930, AT5G17950, NCBP, APRL7, GDH1, AT5G18360, AT5G18470,
AT5G18510, Cand7, NSH3, AT5G19050, AT5G19090, AT5G02965, AT5G19190, AT5G03075, AT5G19340, AT5G19350, CLT1, AT5G19390, STT3A, AT5G19700, RbcX2, AT5G19860, AT5G19880, AT5G20050, AT5G20060, AT5G20110, AT5G20170, AT5G20180, AT5G20225, BCB, SPS1F,
AT5G03125, HDK, AT5G03155, AT5G03165, XIK, AT5G20500, AT5G03205, SUS1, RAD51, AT5G20852, ATC2, AT5G20856, AT5G20950, AT5G21105, AT5G03325, TPR7, AT5G22070, NAC089, NIT4, VAMP714, QQT1, AT5G22680, AT5G22690, AT5G03535, AT5G22850,
AT5G22860, AT5G22930, AT5G23100, SCPL34, AT5G23212, AT5G23340, AT5G23350, AT5G23460, RUP2, CHIA, WRKY30, AT5G24215, AT5G24220, AT5G24230, AT5G24320, IRE1-1, YSL2, PRR5, DMR6, AT5G24710, AT5G24735, AT5G03915, CYP71B11, AT5G25170, AT5G03935,
AT5G25280, AT5G25415, AT5G25470, U4.5, U1.4, AT5G25770, AT5G25860, AT5G25970, FC1, AT5G26050, AL4, AT5G04205, AT5G04215, AT5G26220, SK 11, AT5G26770, TRM8, CBP60G, AT5G04345, TPR3, AT5G04365, AGL54, NHX1, AT5G04435, AT5G27730,
AT5G27830, AT5G27860, AT5G27920, AT5G04615, AT5G04685, AT5G28237, WVD2, ACS, AT5G36907, AT5G36930, DEG10, AT5G36980, AT5G37010, ARF8, AT5G37070, AT5G37247, AT5G37250, AT5G37590, AT5G37730, AT5G37740, NIP4;2, AT5G05585, AT5G05765, AT5G38490, AT5G38510,
AT5G38520, TSBtype2, AT5G38550, PERK8, AT5G38600, AT5G05785, AGL77, bZIP43, AT5G38820, AT5G38850, AUG5, AT5G38890, AT5G38895, AT5G39000, ABCB27, PMAT1, EDL2, AT5G05905, MIR3933, AT5G39365, AT5G39370, AT5G39450, AT5G39490, AT5G05975, SGR4,
CDF2, EMB2744, AT5G39715, AIG2L, AT5G39785, AT5G40030, RLP54, AT5G40180, UMAMIT37, AT5G40300, AT5G06035, U6acat, AT5G40400, AT5G06065, AT5G40460, AT5G40855, AT5G40860, AT5G06115, NRPB12, RWP1, GDPD2, AT5G41110, UVH1, PUP12, AT5G41170,
AT5G41180, AT5G41250, BSK8, AT5G41550, AT5G41670, AT5G41675, AT5G41680, AT5G41800, AT5G41810, AT5G06235, AT5G41850, AT5G41860, AT5G41890, MED10A, AT5G41920, WNK8, AT5G42010, BIP2, RPN12b, AT5G42050, AT5G42223, AT5G42325, AT5G42420, AT5G42500, AT5G42700,
AT5G42720, AT5G42760, AT5G42765, AT5G42770, COR27, AT5G42930, AT5G43020, AT5G06445, PUM13, AT5G43185, PHT1;1, PHT1;3, ETFBETA, MIR166f, AT5G06535, BHLH92, AT5G43755, KCS20, AT5G43830, AT5G44005, AT5G44040, AT5G44050, AT5G44063, AT5G44065, ckl7,
AT5G44390, PDF1.2, PDF1.2c, AT5G44574, AT5G44580, AT5G44582, AT5G44860, AT5G44980, AT5G44990, TTR1, AT5G45060, PP2-A8, BRG1, RHA1, AT5G45290, BMY2, DUR3, RPA70C, AT5G45470, AT5G45472, AT5G45475, AT5G45480, AT5G45490, AT5G45540, MOB1-like,
AT5G45630, CIPK20, AT5G46085, AT5G46090, APE2, AT5G46140, KCO2, SSP4, AT5G06825, AT5G46430, AT5G46440, AT5G46450, AT5G06875, AT5G46650, bHLH071, AGD9, AT5G46770, AT5G46780, AT5G06880, AT5G46871, AT5G46960, LCR6, AT5G06955, AT5G47130, AT5G47180,
AT5G06985, HAT2, AT5G07005, AT5G47380, RABA5a, FRA1, RBOHD, AT5G47940, GFA2, AT5G48040, AT5G48370, TGG3, AT5G48430, AT5G07185, AT5G48620, ATSDI1, AT5G48860, SAD1, AT5G48900, LCR12, AT5G48970, PRMT4A, AT5G49170, AT5G49215, bZIP1,
AT5G49525, AT5G49580, AT5G07445, AT5G49680, AT5G49690, AT5G49700, AT5G49850, AT5G49900, cpHsc70-2, AT5G50220, AZG2, AT5G07605, EXO70F1, AT5G07705, AT5G50760, AT5G50900, AT5G51160, AT5G51390, AT5G51465, AT5G51560, AT5G51590, AT5G51650, CPSF160, AT5G51730, AT5G51790,
AT5G51800, AT5G51840, PP2-A14, RUP1, CYP96A4, EXO70A3, AT5G52390, AT5G52750, AT5G52760, AT5G52850, TAP46, CNGC1, AT5G07955, AT5G53270, PDV1, AT5G53380, OPT9, VPS26A, CB5-E, AT5G53570, AT5G53880, AT5G08035, AT5G08045, PSKR2, AT5G53940,
UF3GT, AT5G54062, MAMI, ILL3, MYB49, CNGC4, ATM2, AT5G08175, AT5G08195, HL, FQR1, GAUT12, AT5G54720, G18F, MIR2938, AT5G08265, AT5G54780, AT5G54870, AT5G55150, AT5G55180, MAP65-1, PPX2, AT5G55790, OLI2, emb2731,
AT5G55960, AT5G55970, MYB80, AT5G08435, WIP2, AT5G56220, AT5G56368, AT5G56460, AT5G08595, AT5G56555, AT5G56560, AT5G56730, AT5G08645, GNC, AT5G56880, AT5G08685, AT5G57010, AT5G57035, ABI2, AIL5, AT5G57500, AT5G57625, AT5G08725, CIPK21, AT5G57710,
AT5G57720, AT5G57785, TIL, AT5G58110, AT5G58150, AT5G58160, AT5G08850, AT5G08855, AT5G08860, AT5G08865, RANBP1, AT5G58595, AT5G58610, PLC1, DDB2, cPT4, COPT1, AT5G59050, AT5G59170, UXS3, AT5G59330, AT5G08915, AT5G59500, MIR172e, RTFL5,
AT5G59540, VIP2, AT5G08940, ADF3, ADF4, ULI3, RIP5, AT5G60215, TET4, AT5G60280, AT5G60370, SIZ1, AGL62, AT5G60530, PDX2, GRIK2, AT5G60760, AT5G60800, AT5G08975, COB, AT5G61170, ACHT5, AT5G09000, AT5G09005, AT5G61445,
AT5G61510, AT5G61590, AT5G61605, AT5G61610, AT5G61990, AT5G09035, AT5G09040, AT5G09045, ARF2, IQD23, AT5G62130, CXE20, AT5G62260, MYB99, CDF1, GSTU9, HVA22B, AT5G62510, SRO5, AT5G62560, AT5G62580, TUB2, TUB3, AT5G62760, AT5G62770,
AT5G62890, AT5G62910, ARR6, AT5G62930, AT5G63080, AT5G63085, AT5G63190, AT5G63620, AT5G63700, ARI15, DGK2, NAC102, MUM2, HDH, AT5G63900, AT5G63940, TBL14, AT5G64490, AT5G64500, XYL4, AT5G64590, AT5G64710, AT5G64855, AT5G65015, ANNAT2,
SDH2-3, PUB38, AT5G09305, AT5G65205, AT5G65207, AT5G65300, AT5G65305, AT5G65613, AT5G65615, AT5G65620, WAVH2, ACS5, AT5G65910, AT5G65925, ATSAC1B, CPK28, AT5G66310, AT5G66330, AT5G66335, AT5G66340, AT5G66420, AT5G66430, AT5G66590, AT5G66600, DAR3,
AT5G09675, AT5G66780, AT5G66790, AT5G66910, sks17, AT5G66950, ABA1, AT5G67040, ARA12, RHS19, BT4, AT5G67488, U2.8, AT5G67640
